microRNA set: R3HDM4
Species: Homo sapiens
Database: miEAA, miRTarBase mature

microRNAs (60):
hsa-miR-10a-3p, hsa-miR-1275, hsa-miR-151a-5p, hsa-miR-2355-5p, hsa-miR-24-3p, hsa-miR-28-5p, hsa-miR-29a-3p, hsa-miR-29b-3p, hsa-miR-29c-3p, hsa-miR-301b-3p, hsa-miR-3139, hsa-miR-3155a, hsa-miR-3155b, hsa-miR-342-5p, hsa-miR-361-3p, hsa-miR-3663-3p, hsa-miR-3679-3p, hsa-miR-4269, hsa-miR-4286, hsa-miR-4433a-3p, hsa-miR-4462, hsa-miR-4477a, hsa-miR-4505, hsa-miR-4514, hsa-miR-4525,
hsa-miR-4633-3p, hsa-miR-4651, hsa-miR-4664-5p, hsa-miR-4665-5p, hsa-miR-4692, hsa-miR-4722-5p, hsa-miR-4723-5p, hsa-miR-4731-5p, hsa-miR-4742-5p, hsa-miR-484, hsa-miR-5010-5p, hsa-miR-542-3p, hsa-miR-5698, hsa-miR-5702, hsa-miR-5787, hsa-miR-602, hsa-miR-608, hsa-miR-625-5p, hsa-miR-637, hsa-miR-6500-5p, hsa-miR-6501-3p, hsa-miR-6715b-5p, hsa-miR-6737-5p, hsa-miR-6747-5p, hsa-miR-6768-5p,
hsa-miR-6808-5p, hsa-miR-6812-5p, hsa-miR-6819-5p, hsa-miR-6870-5p, hsa-miR-6890-5p, hsa-miR-6893-5p, hsa-miR-708-5p, hsa-miR-7111-5p, hsa-miR-92a-3p, hsa-miR-940
